Organism: Homo sapiens
Source: miEAA, GO Annotations indirect mature (part 2 of 2)

microRNAs, continued:
hsa-miR-4510, hsa-miR-3118, hsa-miR-6875-5p, hsa-miR-6083, hsa-miR-490-5p, hsa-miR-4796-3p, hsa-miR-4725-3p, hsa-miR-196b-3p, hsa-miR-1295b-3p, hsa-miR-125b-2-3p, hsa-miR-6777-5p, hsa-miR-3149, hsa-miR-5739, hsa-miR-4269, hsa-miR-6729-5p, hsa-miR-7855-5p, hsa-miR-4300, hsa-miR-4253, hsa-miR-6810-3p, hsa-miR-6893-3p, hsa-miR-7110-3p, hsa-miR-3928-5p, hsa-miR-548g-5p, hsa-miR-6509-3p, hsa-miR-6856-5p,
hsa-miR-6888-5p, hsa-miR-920, hsa-miR-578, hsa-miR-1244, hsa-miR-98-5p, hsa-miR-132-3p, hsa-miR-140-5p, hsa-miR-518a-5p, hsa-miR-6836-3p, hsa-miR-4771, hsa-miR-450a-1-3p, hsa-miR-508-5p, hsa-miR-107, hsa-miR-1245a, hsa-miR-5189-5p, hsa-miR-4263, hsa-miR-1295b-5p, hsa-miR-590-5p, hsa-miR-6134, hsa-miR-490-3p, hsa-let-7f-2-3p, hsa-miR-4684-5p, hsa-miR-194-3p, hsa-miR-6875-3p, hsa-miR-548s,
hsa-miR-3675-3p, hsa-miR-7111-5p, hsa-miR-548ao-5p, hsa-miR-6753-3p, hsa-miR-4524a-5p, hsa-miR-151a-5p, hsa-miR-3180-3p, hsa-miR-5006-3p, hsa-miR-1200, hsa-miR-299-3p, hsa-miR-183-3p, hsa-miR-6499-3p, hsa-miR-6893-5p, hsa-miR-4472, hsa-miR-548w, hsa-miR-4476, hsa-miR-3127-3p, hsa-miR-4437, hsa-miR-759, hsa-miR-539-5p, hsa-miR-18b-3p, hsa-miR-502-5p, hsa-miR-3166, hsa-miR-548x-3p, hsa-miR-6780a-5p,
hsa-miR-6876-5p, hsa-miR-4672, hsa-miR-1237-3p, hsa-miR-6760-5p, hsa-miR-3659, hsa-miR-1234-3p, hsa-miR-514a-3p, hsa-miR-3616-3p, hsa-miR-21-5p, hsa-miR-527, hsa-miR-6740-3p, hsa-miR-511-3p, hsa-miR-4518, hsa-miR-30b-3p, hsa-miR-6127, hsa-miR-1265, hsa-miR-15a-3p, hsa-miR-4268, hsa-miR-200c-5p, hsa-miR-431-5p, hsa-miR-4282, hsa-miR-15a-5p, hsa-miR-8055, hsa-miR-3150a-3p, hsa-miR-4644,
hsa-miR-4513, hsa-miR-4308, hsa-miR-128-1-5p, hsa-miR-1225-5p, hsa-miR-4716-3p, hsa-miR-548aj-3p, hsa-miR-6811-5p, hsa-miR-548l, hsa-miR-661, hsa-miR-4520-2-3p, hsa-miR-6858-3p, hsa-miR-6508-3p, hsa-miR-6880-5p, hsa-miR-6870-5p, hsa-miR-6836-5p, hsa-miR-6769b-3p, hsa-miR-5584-3p, hsa-miR-5680, hsa-miR-4517, hsa-miR-373-3p, hsa-miR-4647, hsa-miR-152-5p, hsa-miR-20a-5p, hsa-miR-1251-3p, hsa-miR-4522,
hsa-miR-6741-3p, hsa-miR-548ba, hsa-miR-6806-5p, hsa-miR-6792-3p, hsa-miR-6789-5p, hsa-miR-4750-3p, hsa-miR-593-3p, hsa-miR-589-5p, hsa-miR-3611, hsa-miR-320a-3p, hsa-miR-34b-5p, hsa-miR-151b, hsa-miR-6800-3p, hsa-miR-6512-5p, hsa-miR-640, hsa-miR-4484, hsa-miR-30c-5p, hsa-miR-122-5p, hsa-miR-3179, hsa-miR-633, hsa-miR-6815-5p, hsa-miR-3652, hsa-miR-495-3p, hsa-miR-889-3p, hsa-miR-10a-3p,
hsa-miR-378a-5p, hsa-miR-4310, hsa-miR-7113-3p, hsa-miR-6866-3p, hsa-miR-4688, hsa-miR-6846-3p, hsa-miR-3674, hsa-miR-523-5p, hsa-miR-509-3-5p, hsa-miR-503-3p, hsa-miR-15b-5p, hsa-miR-3133, hsa-miR-6843-3p, hsa-miR-143-5p, hsa-miR-6764-5p, hsa-miR-382-5p, hsa-miR-646, hsa-miR-4446-5p, hsa-miR-181a-5p, hsa-miR-4729, hsa-miR-136-5p, hsa-miR-761, hsa-miR-4324, hsa-miR-548aq-3p, hsa-miR-3619-5p,
hsa-miR-544a, hsa-miR-4500, hsa-miR-4418, hsa-miR-3155a, hsa-miR-3692-5p, hsa-miR-551b-5p, hsa-miR-4275, hsa-miR-4428, hsa-miR-3960, hsa-miR-4320, hsa-miR-4505, hsa-miR-3973, hsa-miR-1227-5p, hsa-miR-6796-5p, hsa-miR-223-3p, hsa-miR-892c-5p, hsa-miR-4254, hsa-miR-1296-3p, hsa-miR-3151-5p, hsa-miR-548av-3p, hsa-miR-522-3p, hsa-miR-6840-3p, hsa-miR-6868-3p, hsa-miR-4789-5p, hsa-miR-142-3p,
hsa-miR-181d-5p, hsa-miR-499a-5p, hsa-miR-8485, hsa-miR-4635, hsa-miR-3661, hsa-miR-4424, hsa-miR-518c-5p, hsa-miR-6759-3p, hsa-miR-939-3p, hsa-miR-4531, hsa-miR-4441, hsa-miR-1236-5p, hsa-miR-5588-5p, hsa-miR-6872-3p, hsa-miR-1260b, hsa-miR-3934-5p, hsa-miR-449b-3p, hsa-miR-564, hsa-miR-504-5p, hsa-miR-1292-3p, hsa-miR-2114-5p, hsa-miR-548au-5p, hsa-miR-550b-3p, hsa-miR-652-3p, hsa-miR-99a-3p,
hsa-miR-185-5p, hsa-miR-627-3p, hsa-miR-6763-3p, hsa-miR-6776-3p, hsa-miR-4661-3p, hsa-miR-1468-3p, hsa-miR-296-5p, hsa-miR-576-3p, hsa-miR-576-5p, hsa-miR-6499-5p, hsa-miR-6128, hsa-miR-4537, hsa-miR-202-5p, hsa-miR-4743-3p, hsa-miR-6750-5p, hsa-miR-4802-5p, hsa-miR-653-3p, hsa-miR-548al, hsa-miR-501-5p, hsa-miR-127-5p, hsa-miR-4658, hsa-miR-6834-5p, hsa-miR-3909, hsa-miR-4711-5p, hsa-miR-494-3p,
hsa-miR-548bb-5p, hsa-miR-15b-3p, hsa-miR-489-3p, hsa-miR-367-5p, hsa-miR-519c-3p, hsa-miR-4694-3p, hsa-miR-30d-3p, hsa-miR-7161-3p, hsa-miR-26a-2-3p, hsa-miR-573, hsa-miR-4699-5p, hsa-miR-548bb-3p, hsa-miR-432-3p, hsa-miR-4487, hsa-miR-520a-3p, hsa-miR-6129, hsa-miR-876-3p, hsa-miR-6818-5p, hsa-miR-518f-5p, hsa-miR-769-5p, hsa-miR-483-3p, hsa-miR-2681-5p, hsa-miR-2467-3p, hsa-miR-653-5p, hsa-miR-421,
hsa-miR-6765-5p, hsa-miR-4257, hsa-miR-485-3p, hsa-miR-29c-3p, hsa-miR-2117, hsa-miR-548ae-3p, hsa-miR-1185-1-3p, hsa-miR-1293, hsa-miR-122b-3p, hsa-miR-499b-3p, hsa-miR-3137, hsa-miR-3160-3p, hsa-miR-509-3p, hsa-miR-6773-3p, hsa-miR-6808-5p, hsa-miR-335-5p, hsa-miR-423-3p, hsa-miR-4457, hsa-miR-6822-5p, hsa-miR-617, hsa-miR-4723-5p, hsa-miR-372-5p, hsa-miR-548f-5p, hsa-miR-1915-3p, hsa-miR-195-5p,
hsa-miR-6790-3p, hsa-miR-2467-5p, hsa-miR-4800-5p, hsa-miR-1283, hsa-let-7b-5p, hsa-miR-4286, hsa-miR-450a-2-3p, hsa-miR-2861, hsa-miR-3650, hsa-miR-133a-3p, hsa-miR-6780b-3p, hsa-miR-5702, hsa-miR-4656, hsa-miR-4706, hsa-miR-365a-5p, hsa-miR-211-3p, hsa-miR-6855-3p, hsa-miR-6842-5p, hsa-miR-4720-5p, hsa-miR-3150a-5p, hsa-miR-208a-5p, hsa-miR-3945, hsa-miR-4717-5p, hsa-miR-558, hsa-miR-32-3p,
hsa-miR-3667-3p, hsa-miR-8063, hsa-miR-3154, hsa-miR-22-5p, hsa-miR-7106-5p, hsa-miR-9-3p, hsa-miR-4652-5p, hsa-miR-636, hsa-miR-548h-5p, hsa-miR-4662b, hsa-miR-92a-3p, hsa-miR-6760-3p, hsa-miR-338-3p, hsa-miR-574-5p, hsa-miR-7112-3p, hsa-miR-1182, hsa-miR-331-3p, hsa-let-7a-3p, hsa-miR-3689b-3p, hsa-miR-6877-5p, hsa-miR-448, hsa-miR-4255, hsa-miR-513c-3p, hsa-miR-548d-3p, hsa-miR-3194-3p,
hsa-miR-6837-5p, hsa-miR-548ak, hsa-miR-6079, hsa-miR-6878-5p, hsa-miR-505-5p, hsa-miR-4473, hsa-miR-6783-3p, hsa-miR-6511b-5p, hsa-miR-6814-5p, hsa-miR-5699-3p, hsa-miR-199a-5p, hsa-miR-1236-3p, hsa-miR-6846-5p, hsa-miR-5581-5p, hsa-miR-1268a, hsa-miR-4783-3p, hsa-miR-548d-5p, hsa-miR-1233-5p, hsa-miR-1272, hsa-miR-4793-3p, hsa-miR-3689a-5p, hsa-miR-4683, hsa-miR-1537-3p, hsa-miR-504-3p, hsa-miR-4458,
hsa-miR-5193, hsa-miR-514a-5p, hsa-miR-3688-3p, hsa-miR-5582-5p, hsa-miR-4666b, hsa-miR-19b-3p, hsa-miR-7849-3p, hsa-miR-3529-3p, hsa-miR-548c-5p, hsa-miR-3689f, hsa-miR-378g, hsa-miR-135a-5p, hsa-miR-3678-3p, hsa-miR-548ag, hsa-miR-519a-3p, hsa-miR-4319, hsa-miR-3689c, hsa-miR-5007-3p, hsa-miR-190a-3p, hsa-miR-4504, hsa-miR-583, hsa-miR-4539, hsa-miR-5787, hsa-miR-548b-3p, hsa-miR-711,
hsa-miR-4767, hsa-miR-1471, hsa-miR-125a-3p, hsa-miR-6813-5p, hsa-miR-6785-5p, hsa-miR-663a, hsa-miR-3667-5p, hsa-miR-645, hsa-miR-4638-5p, hsa-miR-3164, hsa-miR-5004-5p, hsa-miR-5692c, hsa-miR-873-3p, hsa-miR-6895-5p, hsa-miR-6500-3p, hsa-miR-4447, hsa-miR-154-5p, hsa-miR-4740-3p, hsa-miR-3125, hsa-miR-3622b-3p, hsa-miR-181b-2-3p, hsa-miR-93-5p, hsa-miR-4251, hsa-miR-525-5p, hsa-miR-484,
hsa-miR-3917, hsa-miR-4701-3p, hsa-miR-3714, hsa-miR-3161, hsa-miR-219a-1-3p, hsa-miR-6722-5p, hsa-miR-4456, hsa-miR-4689, hsa-miR-518e-5p, hsa-miR-3919, hsa-miR-3127-5p, hsa-miR-6088, hsa-miR-6862-3p, hsa-miR-1306-5p, hsa-miR-765, hsa-miR-4676-5p, hsa-miR-1285-5p, hsa-miR-635, hsa-miR-1266-3p, hsa-miR-17-5p, hsa-miR-922, hsa-miR-1252-5p, hsa-miR-1226-3p, hsa-miR-4746-5p, hsa-miR-204-5p,
hsa-miR-4667-3p, hsa-miR-5582-3p, hsa-miR-3192-5p, hsa-miR-5004-3p, hsa-miR-676-3p, hsa-miR-3691-5p, hsa-miR-4445-3p, hsa-miR-7856-5p, hsa-miR-3662, hsa-miR-744-5p, hsa-miR-548c-3p, hsa-miR-6835-3p, hsa-miR-1908-5p, hsa-miR-297, hsa-miR-642a-5p, hsa-miR-6786-5p, hsa-miR-6802-5p, hsa-miR-4666a-3p, hsa-miR-3123, hsa-miR-520f-3p, hsa-miR-3922-5p, hsa-miR-3157-3p, hsa-miR-6766-5p, hsa-miR-3664-3p, hsa-miR-7-2-3p,
hsa-miR-4747-5p, hsa-miR-4755-5p, hsa-miR-5707, hsa-miR-6879-5p, hsa-miR-526b-5p, hsa-miR-92a-2-5p, hsa-miR-367-3p, hsa-miR-629-3p, hsa-miR-4757-5p, hsa-miR-19b-2-5p, hsa-miR-1281, hsa-miR-5591-5p, hsa-miR-6746-5p, hsa-miR-26b-3p, hsa-miR-938, hsa-miR-183-5p, hsa-miR-487a-5p, hsa-miR-1305, hsa-miR-589-3p, hsa-miR-500b-5p, hsa-miR-6867-5p, hsa-miR-942-5p, hsa-miR-585-3p, hsa-miR-7703, hsa-miR-3143,
hsa-miR-7162-3p, hsa-miR-203a-3p, hsa-miR-4663, hsa-miR-138-5p, hsa-miR-4436b-5p, hsa-miR-380-5p, hsa-miR-4530, hsa-miR-4653-3p, hsa-miR-1229-3p, hsa-miR-6085, hsa-miR-5703, hsa-miR-548e-3p, hsa-miR-4307, hsa-miR-7973, hsa-miR-1914-3p, hsa-miR-6780a-3p, hsa-miR-7977, hsa-miR-485-5p, hsa-miR-4721, hsa-miR-139-3p, hsa-miR-4725-5p, hsa-miR-6820-3p, hsa-let-7d-5p, hsa-miR-19a-5p, hsa-miR-510-3p,
hsa-miR-500a-5p, hsa-miR-4443, hsa-miR-6769b-5p, hsa-miR-505-3p, hsa-miR-185-3p, hsa-miR-548a-3p, hsa-miR-6794-3p, hsa-miR-5188, hsa-miR-20b-5p, hsa-miR-6081, hsa-miR-320b, hsa-miR-212-3p, hsa-miR-6864-5p, hsa-miR-3976, hsa-miR-6133, hsa-miR-548n, hsa-miR-4738-5p, hsa-miR-196a-5p, hsa-miR-6786-3p, hsa-miR-3187-3p, hsa-miR-4747-3p, hsa-miR-1286, hsa-miR-8054, hsa-miR-4267, hsa-miR-519c-5p,
hsa-miR-144-3p, hsa-miR-1180-5p, hsa-miR-520d-3p, hsa-miR-6892-3p, hsa-miR-4703-5p, hsa-miR-199a-3p, hsa-miR-5189-3p, hsa-miR-4279, hsa-miR-4638-3p, hsa-miR-3942-5p, hsa-miR-4491, hsa-miR-30e-3p, hsa-miR-19b-1-5p, hsa-miR-877-5p, hsa-miR-6744-3p, hsa-miR-1227-3p, hsa-miR-3924, hsa-miR-5681a, hsa-miR-4777-5p, hsa-miR-548k, hsa-miR-3117-3p, hsa-miR-152-3p, hsa-miR-548ai, hsa-miR-6748-5p, hsa-miR-6132,
hsa-miR-548ad-5p, hsa-miR-34a-5p, hsa-miR-8083, hsa-miR-371b-3p, hsa-miR-1273h-5p, hsa-miR-6513-3p, hsa-miR-5589-3p, hsa-miR-4719, hsa-miR-145-5p, hsa-miR-6883-3p, hsa-miR-541-3p, hsa-miR-644a, hsa-miR-1913, hsa-miR-4271, hsa-miR-6855-5p, hsa-miR-5003-3p, hsa-miR-6804-3p, hsa-miR-5698, hsa-miR-519d-5p, hsa-miR-6762-5p, hsa-miR-1253, hsa-miR-4789-3p, hsa-miR-548av-5p, hsa-miR-5696, hsa-miR-4712-3p,
hsa-miR-519b-3p, hsa-miR-1304-3p, hsa-miR-6878-3p, hsa-let-7c-5p, hsa-miR-660-5p, hsa-miR-506-5p, hsa-miR-323a-5p, hsa-miR-1207-5p, hsa-miR-4514, hsa-miR-548j-3p, hsa-miR-3156-5p, hsa-miR-6871-3p, hsa-miR-409-5p, hsa-miR-548at-5p, hsa-miR-3157-5p, hsa-miR-515-5p, hsa-miR-5586-3p, hsa-miR-4311, hsa-miR-193a-5p, hsa-miR-6730-5p, hsa-miR-4716-5p, hsa-miR-6797-3p, hsa-miR-7157-5p, hsa-miR-4420, hsa-miR-4691-3p,
hsa-miR-26a-5p, hsa-miR-6787-5p, hsa-miR-548ay-5p, hsa-miR-1193, hsa-miR-3943, hsa-miR-4423-5p, hsa-miR-5092, hsa-miR-2682-5p, hsa-miR-892b, hsa-miR-591, hsa-miR-3911, hsa-miR-3916, hsa-miR-4645-3p, hsa-miR-10b-5p, hsa-miR-2278, hsa-miR-613, hsa-miR-6771-3p, hsa-miR-6744-5p, hsa-miR-376a-3p, hsa-miR-1248, hsa-miR-545-5p, hsa-miR-634, hsa-miR-4297, hsa-miR-7161-5p, hsa-miR-6799-5p,
hsa-miR-548m, hsa-miR-1343-3p, hsa-miR-4769-3p, hsa-miR-1-3p, hsa-miR-7112-5p, hsa-miR-608, hsa-miR-3064-3p, hsa-miR-5192, hsa-miR-3196, hsa-miR-3144-3p, hsa-miR-4465, hsa-miR-4756-5p, hsa-miR-532-3p, hsa-miR-10b-3p, hsa-miR-6500-5p, hsa-miR-3117-5p, hsa-miR-155-5p, hsa-miR-345-3p, hsa-miR-6768-5p, hsa-miR-3622b-5p, hsa-miR-5197-5p, hsa-miR-3065-3p, hsa-miR-4723-3p, hsa-miR-377-5p, hsa-miR-7155-5p,
hsa-miR-361-5p, hsa-miR-302a-3p, hsa-miR-411-5p, hsa-miR-548as-5p, hsa-miR-5011-5p, hsa-miR-6809-3p, hsa-miR-624-3p, hsa-miR-21-3p, hsa-miR-5584-5p, hsa-miR-10a-5p, hsa-miR-3152-3p, hsa-miR-1324, hsa-miR-5186, hsa-miR-4662a-3p, hsa-miR-4524b-3p, hsa-miR-4486, hsa-miR-99b-5p, hsa-miR-301a-3p, hsa-miR-4295, hsa-miR-1263, hsa-miR-16-2-3p, hsa-miR-193a-3p, hsa-miR-514b-3p, hsa-miR-3908, hsa-miR-6732-3p,
hsa-miR-7704, hsa-miR-23b-3p, hsa-miR-548au-3p, hsa-miR-2909, hsa-miR-143-3p, hsa-miR-6895-3p, hsa-miR-4714-3p, hsa-miR-885-5p, hsa-miR-30b-5p, hsa-miR-7110-5p, hsa-miR-6511a-5p, hsa-miR-4684-3p, hsa-miR-548aa, hsa-miR-585-5p, hsa-miR-197-5p, hsa-miR-5580-3p, hsa-miR-34c-3p, hsa-miR-454-3p, hsa-miR-676-5p, hsa-miR-498-5p, hsa-miR-7515, hsa-miR-6834-3p, hsa-miR-7975, hsa-miR-513b-3p, hsa-miR-4692,
hsa-miR-548aq-5p, hsa-miR-181b-5p, hsa-miR-4524b-5p, hsa-miR-4710, hsa-miR-1260a, hsa-miR-4722-3p, hsa-miR-6832-5p, hsa-miR-198, hsa-miR-4708-5p, hsa-miR-451b, hsa-miR-2392, hsa-miR-4711-3p, hsa-miR-6832-3p, hsa-miR-4633-3p, hsa-miR-8080, hsa-miR-660-3p, hsa-miR-4256, hsa-miR-4758-3p, hsa-miR-135b-5p, hsa-miR-6858-5p, hsa-miR-8062, hsa-miR-6756-5p, hsa-miR-6838-5p, hsa-miR-5089-5p, hsa-miR-3150b-5p,
hsa-miR-4769-5p, hsa-miR-4654, hsa-miR-6883-5p, hsa-miR-651-5p, hsa-miR-4761-3p, hsa-miR-4302, hsa-miR-548ae-5p, hsa-miR-4436b-3p, hsa-miR-4667-5p, hsa-miR-6782-5p, hsa-miR-2355-3p, hsa-miR-384, hsa-miR-513b-5p, hsa-miR-586, hsa-miR-3140-5p, hsa-miR-4774-3p, hsa-miR-216b-5p, hsa-miR-6511a-3p, hsa-miR-4497, hsa-miR-4735-3p, hsa-miR-5088-3p, hsa-miR-544b, hsa-miR-4677-5p, hsa-miR-19a-3p, hsa-miR-520c-5p,
hsa-miR-302d-3p, hsa-miR-488-3p, hsa-miR-675-3p, hsa-miR-4750-5p, hsa-miR-8064, hsa-miR-519b-5p, hsa-miR-6778-3p, hsa-miR-1178-5p, hsa-miR-1287-5p, hsa-miR-4435, hsa-miR-3941, hsa-miR-6733-3p, hsa-miR-3942-3p, hsa-miR-6715a-3p, hsa-miR-8072, hsa-miR-7114-3p, hsa-miR-1909-3p, hsa-miR-500a-3p, hsa-miR-588, hsa-miR-7160-5p, hsa-miR-6510-5p, hsa-miR-1255b-5p, hsa-miR-4483, hsa-miR-557, hsa-miR-6124,
hsa-miR-4329, hsa-miR-7151-5p, hsa-miR-6831-5p, hsa-miR-4783-5p, hsa-miR-23a-3p, hsa-miR-6844, hsa-miR-3162-5p, hsa-miR-1304-5p, hsa-miR-95-5p, hsa-miR-5590-3p, hsa-miR-6819-3p, hsa-miR-362-5p, hsa-miR-937-5p, hsa-miR-6801-5p, hsa-miR-3150b-3p, hsa-let-7f-5p, hsa-miR-3617-5p, hsa-miR-548o-3p, hsa-miR-3189-3p, hsa-miR-4314, hsa-miR-1307-3p, hsa-miR-92b-3p, hsa-miR-4294, hsa-miR-300, hsa-miR-205-5p,
hsa-miR-192-5p, hsa-miR-1-5p, hsa-miR-3609, hsa-miR-4488, hsa-miR-5571-5p, hsa-miR-548a-5p, hsa-miR-374b-3p, hsa-miR-3978, hsa-miR-6507-3p, hsa-miR-1296-5p, hsa-miR-5697, hsa-miR-6865-3p, hsa-miR-939-5p, hsa-miR-7158-5p, hsa-miR-503-5p, hsa-miR-6797-5p, hsa-miR-571, hsa-miR-4755-3p, hsa-miR-4741, hsa-miR-1229-5p, hsa-miR-4493, hsa-miR-6515-3p, hsa-miR-4442, hsa-miR-4496, hsa-miR-4328,
hsa-miR-3928-3p, hsa-miR-1255b-2-3p, hsa-miR-449a, hsa-miR-330-5p, hsa-miR-7160-3p, hsa-miR-6779-5p, hsa-miR-4772-3p, hsa-miR-519d-3p, hsa-miR-670-3p, hsa-miR-2681-3p, hsa-miR-4668-5p, hsa-miR-6884-3p, hsa-miR-6856-3p, hsa-miR-1249-3p, hsa-miR-526b-3p, hsa-miR-30c-2-3p, hsa-miR-647, hsa-miR-200c-3p, hsa-miR-887-5p, hsa-miR-486-3p, hsa-miR-3914, hsa-miR-6739-5p, hsa-miR-6502-3p, hsa-miR-130a-5p, hsa-miR-6864-3p,
hsa-miR-6757-3p, hsa-miR-603, hsa-miR-6507-5p, hsa-miR-548ab, hsa-miR-4436a, hsa-miR-6850-3p, hsa-miR-4803, hsa-miR-410-3p, hsa-miR-4724-3p, hsa-miR-1910-3p, hsa-miR-1276, hsa-miR-5688, hsa-miR-4262, hsa-miR-770-5p, hsa-miR-612, hsa-miR-4632-5p, hsa-miR-8060, hsa-miR-22-3p, hsa-miR-3936, hsa-miR-4449, hsa-miR-548an, hsa-miR-203a-5p, hsa-miR-802, hsa-miR-6811-3p, hsa-miR-3138,
hsa-miR-6796-3p, hsa-miR-4690-5p, hsa-miR-4306, hsa-miR-3148, hsa-miR-6881-3p

microRNA set: early endosome (GO:0005769)
